# positive regulation of mitotic centrosome separation (GO:0046604)

Organism: Homo sapiens
Source: miEAA, GO Annotations indirect mature

microRNAs (144):
- hsa-let-7a-3p
- hsa-let-7a-5p
- hsa-let-7b-3p
- hsa-let-7b-5p
- hsa-let-7c-5p
- hsa-let-7d-5p
- hsa-let-7e-5p
- hsa-let-7f-1-3p
- hsa-let-7f-5p
- hsa-let-7g-5p
- hsa-let-7i-5p
- hsa-miR-100-5p
- hsa-miR-10b-3p
- hsa-miR-1226-5p
- hsa-miR-124-3p
- hsa-miR-1273h-5p
- hsa-miR-130b-5p
- hsa-miR-142-3p
- hsa-miR-146b-5p
- hsa-miR-149-3p
- hsa-miR-155-5p
- hsa-miR-16-5p
- hsa-miR-186-5p
- hsa-miR-190a-3p
- hsa-miR-222-5p
- hsa-miR-24-3p
- hsa-miR-27a-5p
- hsa-miR-297
- hsa-miR-300
- hsa-miR-30a-3p
- hsa-miR-30b-3p
- hsa-miR-30c-1-3p
- hsa-miR-30c-2-3p
- hsa-miR-30d-3p
- hsa-miR-30e-3p
- hsa-miR-3126-5p
- hsa-miR-3149
- hsa-miR-3158-3p
- hsa-miR-3190-3p
- hsa-miR-320a-3p
- hsa-miR-34a-5p
- hsa-miR-34c-5p
- hsa-miR-3646
- hsa-miR-3662
- hsa-miR-3667-3p
- hsa-miR-3679-3p
- hsa-miR-3689a-3p
- hsa-miR-3689b-3p
- hsa-miR-3689c
- hsa-miR-3714
- hsa-miR-375-3p
- hsa-miR-376a-2-5p
- hsa-miR-381-3p
- hsa-miR-3910
- hsa-miR-3920
- hsa-miR-3925-3p
- hsa-miR-3927-3p
- hsa-miR-3942-3p
- hsa-miR-3975
- hsa-miR-3978
- hsa-miR-410-3p
- hsa-miR-4277
- hsa-miR-4446-3p
- hsa-miR-4458
- hsa-miR-4491
- hsa-miR-449a
- hsa-miR-449b-5p
- hsa-miR-4500
- hsa-miR-4510
- hsa-miR-452-3p
- hsa-miR-455-5p
- hsa-miR-4643
- hsa-miR-4650-5p
- hsa-miR-4657
- hsa-miR-466
- hsa-miR-4666a-3p
- hsa-miR-4667-3p
- hsa-miR-4691-5p
- hsa-miR-4722-5p
- hsa-miR-4728-5p
- hsa-miR-4768-3p
- hsa-miR-4780
- hsa-miR-4789-3p
- hsa-miR-484
- hsa-miR-506-3p
- hsa-miR-506-5p
- hsa-miR-5088-5p
- hsa-miR-5100
- hsa-miR-545-5p
- hsa-miR-548au-3p
- hsa-miR-548c-3p
- hsa-miR-5584-3p
- hsa-miR-567
- hsa-miR-580-3p
- hsa-miR-583
- hsa-miR-584-3p
- hsa-miR-6074
- hsa-miR-6077
- hsa-miR-6079
- hsa-miR-6083
- hsa-miR-6127
- hsa-miR-6129
- hsa-miR-6130
- hsa-miR-6133
- hsa-miR-623
- hsa-miR-628-5p
- hsa-miR-6507-5p
- hsa-miR-6734-3p
- hsa-miR-6734-5p
- hsa-miR-6749-3p
- hsa-miR-675-3p
- hsa-miR-6779-5p
- hsa-miR-6780a-3p
- hsa-miR-6780a-5p
- hsa-miR-6780b-3p
- hsa-miR-6785-5p
- hsa-miR-6788-5p
- hsa-miR-6792-3p
- hsa-miR-6795-3p
- hsa-miR-6799-5p
- hsa-miR-6808-5p
- hsa-miR-6826-3p
- hsa-miR-6831-5p
- hsa-miR-6833-5p
- hsa-miR-6834-5p
- hsa-miR-6875-5p
- hsa-miR-6881-3p
- hsa-miR-6883-5p
- hsa-miR-6887-3p
- hsa-miR-6893-5p
- hsa-miR-7-5p
- hsa-miR-7106-5p
- hsa-miR-7111-3p
- hsa-miR-7977
- hsa-miR-8055
- hsa-miR-8075
- hsa-miR-887-5p
- hsa-miR-890
- hsa-miR-892c-5p
- hsa-miR-92a-3p
- hsa-miR-940
- hsa-miR-9500
- hsa-miR-98-3p
- hsa-miR-98-5p
